Compound: ANTI-ANDROGEN
Species: Homo sapiens
Database: DGIdb

Targets (4):
- PIK3CG (phosphatidylinositol-4,5-bisphosphate 3-kinase catalytic subunit gamma): NCI
- FST (follistatin): NCI
- AR (androgen receptor): TTD
- AKR1C3 (aldo-keto reductase family 1 member C3): PharmGKB
